neuromedin B receptor binding
Rattus norvegicus, Gene Ontology annotations

Binding to a neuromedin B receptor.

Identifier: GO:0031710
Parent terms: is a bombesin receptor binding
Aspect: molecular function
Evidence codes: IBA biological aspect of ancestor; IPI physical interaction

Genes annotated directly (1):
- Nmb (neuromedin B): enables, IPI with Nmbr PMID:1326946; IBA
